# ribonucleoside monophosphate biosynthetic process

Organism: Bos taurus
Source: Gene Ontology annotations
Aspect: biological process
Evidence codes: IEA electronic annotation

The chemical reactions and pathways resulting in the formation of a ribonucleoside monophosphate, a compound consisting of a nucleobase linked to a ribose sugar esterified with phosphate on the sugar.

Genes annotated directly (3):
- PRPS1 (phosphoribosyl pyrophosphate synthetase 1): involved in, IEA
- PRPS2 (phosphoribosyl pyrophosphate synthetase 2): involved in, IEA
- PRPS1L1 (phosphoribosyl pyrophosphate synthetase 1 like 1): involved in, IEA

Further genes annotated to more specific terms (31):
UMPS, DCK, UPP2, ADSS2, PFAS, AMPD2, IMPDH2, IMPDH1, ADK, ADSL, CAD, HPRT1, AMPD1, APRT, CDA, UCK1, ADA, GART, AMPD3, ADSS1, UCK2, NUDT2, PAICS, DHODH, ATIC,
E1BA06, GMPS, UCKL1, UPP1, RFK, PPAT

Identifier: GO:0009156
Synonyms: ribonucleoside monophosphate anabolism; ribonucleoside monophosphate biosynthesis; ribonucleoside monophosphate formation; ribonucleoside monophosphate synthesis
Parent terms: is a nucleoside monophosphate biosynthetic process
Child terms with annotated genes: purine ribonucleoside monophosphate biosynthetic process (20); pyrimidine ribonucleoside monophosphate biosynthetic process (10); FMN biosynthetic process (1)
